histone demethylase activity
Danio rerio, Gene Ontology annotations

Catalysis of the removal of a methyl group from a histone.

Identifier: GO:0032452
Parent terms: is a protein demethylase activity; is a histone modifying activity
Child terms with annotated genes: histone H3 demethylase activity (25); histone H4 demethylase activity (5)
Aspect: molecular function
Evidence codes: IBA biological aspect of ancestor; IEA electronic annotation; ISS sequence or structural similarity

Genes annotated directly (1):
- jmjd6 (jumonji domain containing 6, arginine demethylase and lysine hydroxylase): enables, ISS

Genes annotated directly: enables, IEA (4):
- kdm6a (lysine demethylase 6A)
- kdm6al (lysine (K)-specific demethylase 6A, like)
- kdm6ba (lysine demethylase 6Ba)
- kdm6bb (lysine demethylase 6B b)

Shown not to apply (2):
- jarid2b (jumonji and AT-rich interaction domain containing 2b): enables, ISS; IBA
- jarid2a (jumonji and AT-rich interaction domain containing 2a): enables, IBA

Further genes annotated to more specific terms (20):
jmjd1ca, jmjd1cb, kdm1a, kdm1b, kdm2aa, kdm2ab, kdm2bb, kdm3b, kdm4aa, kdm4ab, kdm5a, kdm5ba, kdm5bb, kdm5c, kdm7aa, kdm7ab, kdm8, phf2, phf8, riox1
